# MYB70 (AT2G23290) (part 1 of 3)

Organism: Arabidopsis thaliana
Source: AGRIS AtRegNet

DAP-seq targets, PMID 27203113 (8409):
3BETAHSD/D1, 4CL1, 5PTASE11, 5PTase12, 5PTASE13, A/N-InvD, AAC1, AAE14, AAE15, AAE3, AAE5, AAK6, AAO3, AAP1, AAP2, AAP4, AAP5, AAP6, AAP7, AAR3, ABCA7, ABCB1, ABCB15, ABCB16, ABCB19,
ABCB21, ABCB22, ABCB25, ABCB27, ABCB28, ABCB29, ABCB3, ABCB5, ABCB7, ABCC1, ABCC10, ABCC13, ABCC2, ABCF5, ABCG11, ABCG12, ABCG13, ABCG14, ABCG15, ABCG18, ABCG21, ABCG23, ABCG25, ABCG29, ABCG30,
ABCG32, ABCG33, ABCG34, ABCG4, ABCG40, ABCG43, ABCG6, ABCG8, ABCI10, ABCI13, ABCI15, ABCI7, ABCI8, ABF1, ABF2, ABF3, ABI1, ABI3, ABIL1, ABIL2, ABO1, ABO3, ABO6, ABR1, ABS2,
ACA.l, ACA1, ACA10, ACA2, ACA4, ACA6, ACA8, ACBP2, ACC2, ACD11, ACL, ACLA-1, ACLA-2, ACLB-2, ACO2, ACOS5, ACP2, ACR10, ACR3, ACR7, ACR8, ACR9, ACS, ACS4, ACS5,
ACS6, ACS7, ACS8, ACS9, ACX3, ACX6, ADC2, ADF1, ADF3, ADF4, ADF5, ADG1, ADH1, ADPG1, ADS1, ADT4, ADT5, ADT6, AE7, AFB2, AFH1, AFO, AFP2, AGAL1, AGC1.5,
AGC2-1, AGD11, AGD5, AGD6, AGD8, AGG3, AGL102, AGL12, AGL16, AGL31, AGL33, AGL36, AGL38, AGL41, AGL44, AGL46, AGL52, AGL65, AGL72, AGL75, AGL77, AGL79, AGL8, AGL89, AGL94,
AGL96, AGL97, AGL99, AGO1, AGO10, AGO2, AGO4, AGO7, AGP1, AGP16, AGP19, AGP20, AGP22, AGP23, AGP24, AGP26, AGP27, AGP3, AGP41, AGP5, AGP7, AGT, AGT3, AHA10, AHG1,
AHG11, AHG2, AHL18, AHL19, AHL20, AHL22, AHP1, AIG2, AIL5, AIL6, AIP2, AIP3, AIR12, AIR9, AK-HSDH II, AKN2, AKR4C10, AL6, AL7, ALA3, ALC, ALDH11A3, ALDH2C4, ALE2, ALMT1,
ALMT12, ALMT9, ALN, ALPHA DOX2, ALY3, AMP1, AMSH3, AMT1;5, AMT2, AMY3, ANAC026, ANAC087, ANK1, ANL2, ANN6, ANX2, AO1, AO4, AOS, AOX1A, AOX1B, AOX1C, AOX1D, AP4.3A, APA1,
APC1, APD1, APG10, APG2, APG5, APG7, APK1A, APK2B, APL3, APL4, APRL5, APRR2, APRR4, APT1, APT4, APTX, APX1, APX3, APX5, APX6, APY1, APY2, ARA-2, ARA12, ARA4,
ARC5, ARF1, ARF10, ARF11, ARF19, ARF1A1C, ARF2, ARF21, ARF6, ARFA1D, ARFB1A, ARG1, ARGAH1, ARGAH2, ARGOS, ARI3, ARI4, ARI8, ARIA, ARK3, ARL, ARL1, ARLA1A, ARP4A, ARP6,
ARPC1A, ARPC4, ARR3, ARR4, ARR6, ARR7, ARSK1, ARV2, AS2, ASF1B, ASG1, ASG8, ASHH3, ASIL2, ASL1, ASL15, ASL5, ASN2, ASN3, ASP4, ASP5, ASPG1, ASPGA1, ASY2, AT-HSFA7B,
AT-HSFB2B, AT1G01073, AT1G01115, AT1G01130, AT1G01250, AT1G01320, AT1G01453, AT1G01800, AT1G01980, AT1G02030, AT1G02060, AT1G02080, AT1G02110, AT1G02136, AT1G02180, AT1G02210, AT1G02260, AT1G02460, AT1G02470, AT1G02550, AT1G02570, AT1G02650, AT1G02660, AT1G02670, AT1G02710,
AT1G02740, AT1G02760, AT1G02810, AT1G02813, AT1G02890, AT1G03010, AT1G03070, AT1G03180, AT1G03200, AT1G03210, AT1G03220, AT1G03230, AT1G03240, AT1G03280, AT1G03365, AT1G03440, AT1G03506, AT1G03520, AT1G03610, AT1G03640, AT1G03700, AT1G03720, AT1G03743, AT1G03820, AT1G03935,
AT1G04140, AT1G04171, AT1G04230, AT1G04280, AT1G04330, AT1G04380, AT1G04425, AT1G04430, AT1G04470, AT1G04480, AT1G04490, AT1G04570, AT1G04625, AT1G04650, AT1G04680, AT1G04684, AT1G04720, AT1G04770, AT1G04800, AT1G04840, AT1G04850, AT1G04880, AT1G04910, AT1G04985, AT1G05061,
AT1G05140, AT1G05150, AT1G05170, AT1G05210, AT1G05220, AT1G05240, AT1G05250, AT1G05280, AT1G05290, AT1G05320, AT1G05340, AT1G05370, AT1G05450, AT1G05540, AT1G05562, AT1G05615, AT1G05650, AT1G05660, AT1G05780, AT1G05835, AT1G05910, AT1G05920, AT1G05960, AT1G06090, AT1G06100,
AT1G06148, AT1G06240, AT1G06250, AT1G06320, AT1G06470, AT1G06560, AT1G06590, AT1G06630, AT1G06640, AT1G06790, AT1G07020, AT1G07190, AT1G07280, AT1G07330, AT1G07473, AT1G07476, AT1G07520, AT1G07550, AT1G07615, AT1G07650, AT1G07680, AT1G07760, AT1G08110, AT1G08125, AT1G08160,
AT1G08165, AT1G08170, AT1G08180, AT1G08270, AT1G08580, AT1G08900, AT1G08985, AT1G09050, AT1G09160, AT1G09245, AT1G09250, AT1G09260, AT1G09280, AT1G09550, AT1G09730, AT1G09750, AT1G09870, AT1G09920, AT1G09980, AT1G10020, AT1G10050, AT1G10090, AT1G10110, AT1G10120, AT1G10150,
AT1G10220, AT1G10300, AT1G10490, AT1G10538, AT1G10610, AT1G10640, AT1G10650, AT1G10750, AT1G10820, AT1G10900, AT1G11010, AT1G11060, AT1G11070, AT1G11110, AT1G11145, AT1G11160, AT1G11170, AT1G11175, AT1G11200, AT1G11210, AT1G11220, AT1G11230, AT1G11265, AT1G11320, AT1G11340,
AT1G11360, AT1G11380, AT1G11480, AT1G11590, AT1G11710, AT1G11740, AT1G11800, AT1G11850, AT1G11860, AT1G11940, AT1G11990, AT1G12015, AT1G12030, AT1G12100, AT1G12230, AT1G12244, AT1G12320, AT1G12340, AT1G12390, AT1G12460, AT1G12470, AT1G12570, AT1G12590, AT1G12600, AT1G12665,
AT1G12845, AT1G12960, AT1G13130, AT1G13200, AT1G13350, AT1G13360, AT1G13370, AT1G13460, AT1G13500, AT1G13550, AT1G13605, AT1G13608, AT1G13630, AT1G13650, AT1G13670, AT1G13780, AT1G13810, AT1G14010, AT1G14020, AT1G14120, AT1G14160, AT1G14170, AT1G14180, AT1G14240, AT1G14260,
AT1G14270, AT1G14315, AT1G14330, AT1G14345, AT1G14390, AT1G14430, AT1G14570, AT1G14580, AT1G14686, AT1G14688, AT1G14710, AT1G14730, AT1G14820, AT1G14890, AT1G14930, AT1G14970, AT1G14990, AT1G15120, AT1G15385, AT1G15480, AT1G15490, AT1G15530, AT1G15620, AT1G15640, AT1G15680,
AT1G15730, AT1G15740, AT1G15825, AT1G15840, AT1G15850, AT1G16000, AT1G16020, AT1G16025, AT1G16210, AT1G16250, AT1G16310, AT1G16320, AT1G16450, AT1G16489, AT1G16500, AT1G16550, AT1G16650, AT1G16670, AT1G16790, AT1G17080, AT1G17130, AT1G17147, AT1G17150, AT1G17200, AT1G17230,
AT1G17340, AT1G17345, AT1G17430, AT1G17450, AT1G17630, AT1G17640, AT1G18060, AT1G18120, AT1G18265, AT1G18280, AT1G18382, AT1G18530, AT1G18700, AT1G18720, AT1G18745, AT1G18990, AT1G19110, AT1G19115, AT1G19170, AT1G19230, AT1G19310, AT1G19376, AT1G19380, AT1G19390, AT1G19396,
AT1G19397, AT1G19420, AT1G19490, AT1G19620, AT1G19650, AT1G19660, AT1G19690, AT1G19715, AT1G19750, AT1G19830, AT1G19835, AT1G19840, AT1G19880, AT1G19900, AT1G20110, AT1G20135, AT1G20150, AT1G20220, AT1G20470, AT1G20490, AT1G20530, AT1G20540, AT1G20550, AT1G20657, AT1G20790,
AT1G20800, AT1G20816, AT1G20823, AT1G20880, AT1G20910, AT1G20925, AT1G20990, AT1G21010, AT1G21140, AT1G21323, AT1G21475, AT1G21480, AT1G21510, AT1G21528, AT1G21530, AT1G21540, AT1G21550, AT1G21560, AT1G21580, AT1G21651, AT1G21670, AT1G21680, AT1G21722, AT1G21730, AT1G21738,
AT1G21740, AT1G21920, AT1G21928, AT1G21930, AT1G21960, AT1G21990, AT1G22065, AT1G22120, AT1G22160, AT1G22190, AT1G22250, AT1G22350, AT1G22410, AT1G22420, AT1G22460, AT1G22520, AT1G22550, AT1G22610, AT1G22700, AT1G22720, AT1G22750, AT1G22800, AT1G22870, AT1G22882, AT1G22885,
AT1G22890, AT1G22960, AT1G22980, AT1G23050, AT1G23100, AT1G23110, AT1G23160, AT1G23230, AT1G23240, AT1G23300, AT1G23450, AT1G23670, AT1G23710, AT1G23780, AT1G23880, AT1G23890, AT1G23910, AT1G23960, AT1G23970, AT1G23990, AT1G24290, AT1G24320, AT1G24485, AT1G24530, AT1G24560,
AT1G24575, AT1G24600, AT1G24792, AT1G25240, AT1G25275, AT1G25320, AT1G25370, AT1G25375, AT1G25390, AT1G25400, AT1G25422, AT1G25460, AT1G25500, AT1G25570, AT1G26100, AT1G26170, AT1G26208, AT1G26218, AT1G26240, AT1G26270, AT1G26470, AT1G26490, AT1G26520, AT1G26550, AT1G26558,
AT1G26620, AT1G26660, AT1G26730, AT1G26761, AT1G26762, AT1G26773, AT1G26796, AT1G26916, AT1G26921, AT1G26930, AT1G26976, AT1G27030, AT1G27040, AT1G27070, AT1G27090, AT1G27100, AT1G27120, AT1G27160, AT1G27180, AT1G27190, AT1G27210, AT1G27435, AT1G27530, AT1G27580, AT1G27660,
AT1G27670, AT1G27750, AT1G27860, AT1G27880, AT1G27890, AT1G27900, AT1G28080, AT1G28090, AT1G28135, AT1G28190, AT1G28240, AT1G28250, AT1G28304, AT1G28390, AT1G28400, AT1G28447, AT1G28500, AT1G28600, AT1G28630, AT1G28640, AT1G28680, AT1G28760, AT1G28815, AT1G28850, AT1G28990,
AT1G29060, AT1G29080, AT1G29090, AT1G29240, AT1G29290, AT1G29380, AT1G29430, AT1G29530, AT1G29660, AT1G29680, AT1G29730, AT1G29740, AT1G29770, AT1G29790, AT1G29840, AT1G29980, AT1G30016, AT1G30050, AT1G30080, AT1G30090, AT1G30130, AT1G30160, AT1G30190, AT1G30250, AT1G30280,
AT1G30282, AT1G30300, AT1G30475, AT1G30580, AT1G30590, AT1G30600, AT1G30670, AT1G30690, AT1G30720, AT1G30730, AT1G30740, AT1G30750, AT1G30757, AT1G30790, AT1G30795, AT1G30800, AT1G30814, AT1G30820, AT1G30845, AT1G30870, AT1G30945, AT1G31050, AT1G31072, AT1G31163, AT1G31240,
AT1G31258, AT1G31310, AT1G31319, AT1G31450, AT1G31485, AT1G31550, AT1G31670, AT1G31710, AT1G31720, AT1G31730, AT1G31772, AT1G31780, AT1G31835, AT1G31870, AT1G31875, AT1G31910, AT1G31940, AT1G31983, AT1G31990, AT1G32020, AT1G32049, AT1G32120, AT1G32190, AT1G32280, AT1G32385,
AT1G32530, AT1G32650, AT1G32730, AT1G32763, AT1G32780, AT1G32890, AT1G32910, AT1G32920, AT1G32970, AT1G33020, AT1G33080, AT1G33090, AT1G33120, AT1G33230, AT1G33250, AT1G33260, AT1G33265, AT1G33290, AT1G33370, AT1G33430, AT1G33440, AT1G33450, AT1G33470, AT1G33510, AT1G33600,
AT1G33640, AT1G33680, AT1G33743, AT1G33780, AT1G33785, AT1G33811, AT1G33850, AT1G33855, AT1G33900, AT1G33930, AT1G34030, AT1G34042, AT1G34047, AT1G34050, AT1G34095, AT1G34097, AT1G34110, AT1G34200, AT1G34315, AT1G34360, AT1G34405, AT1G34418, AT1G34419, AT1G34420, AT1G34470,
AT1G34530, AT1G34545, AT1G34575, AT1G34580, AT1G34590, AT1G34770, AT1G35060, AT1G35110, AT1G35186, AT1G35190, AT1G35200, AT1G35270, AT1G35333, AT1G35340, AT1G35420, AT1G35430, AT1G35510, AT1G35612, AT1G35710, AT1G35745, AT1G35780, AT1G35830, AT1G35880, AT1G35890, AT1G35900,
AT1G35960, AT1G36050, AT1G36060, AT1G36070, AT1G36150, AT1G36210, AT1G36320, AT1G36530, AT1G36630, AT1G36690, AT1G36795, AT1G36880, AT1G36942, AT1G36980, AT1G37090, AT1G37120, AT1G38440, AT1G41840, AT1G41930, AT1G42390, AT1G42420, AT1G42440, AT1G42450, AT1G42460, AT1G42480,
AT1G42490, AT1G42525, AT1G42650, AT1G42816, AT1G42924, AT1G43020, AT1G43140, AT1G43145, AT1G43245, AT1G43320, AT1G43502, AT1G43575, AT1G43580, AT1G43610, AT1G43690, AT1G43765, AT1G43860, AT1G43940, AT1G44000, AT1G44045, AT1G44080, AT1G44085, AT1G44125, AT1G44150, AT1G44191,
AT1G44382, AT1G44542, AT1G44740, AT1G44760, AT1G44790, AT1G44820, AT1G44890, AT1G44970, AT1G45010, AT1G45110, AT1G45231, AT1G45248, AT1G45332, AT1G45688, AT1G45904, AT1G46048, AT1G46192, AT1G46840, AT1G46984, AT1G47300, AT1G47389, AT1G47405, AT1G47430, AT1G47460, AT1G47497,
AT1G47780, AT1G47790, AT1G47830, AT1G47900, AT1G47940, AT1G47946, AT1G47980, AT1G48010, AT1G48040, AT1G48060, AT1G48100, AT1G48280, AT1G48330, AT1G48430, AT1G48460, AT1G48640, AT1G48740, AT1G48780, AT1G48840, AT1G49000, AT1G49170, AT1G49180, AT1G49230, AT1G49250, AT1G49260,
AT1G49350, AT1G49450, AT1G49470, AT1G49475, AT1G49490, AT1G49500, AT1G49580, AT1G49590, AT1G49640, AT1G49700, AT1G49740, AT1G49750, AT1G49800, AT1G49832, AT1G49840, AT1G49850, AT1G49900, AT1G49990, AT1G50020, AT1G50140, AT1G50270, AT1G50400, AT1G50410, AT1G50450, AT1G50470,
AT1G50580, AT1G50590, AT1G50650, AT1G50760, AT1G50780, AT1G50920, AT1G51172, AT1G51210, AT1G51230, AT1G51250, AT1G51300, AT1G51310, AT1G51350, AT1G51355, AT1G51380, AT1G51410, AT1G51430, AT1G51570, AT1G51620, AT1G51750, AT1G51790, AT1G51810, AT1G52060, AT1G52085, AT1G52120,
AT1G52130, AT1G52140, AT1G52190, AT1G52200, AT1G52270, AT1G52315, AT1G52342, AT1G52390, AT1G52415, AT1G52420, AT1G52450, AT1G52470, AT1G52565, AT1G52600, AT1G52620, AT1G52630, AT1G52700, AT1G52750, AT1G52780, AT1G52840, AT1G52870, AT1G52900, AT1G52905, AT1G52910, AT1G52960,
AT1G52990, AT1G53050, AT1G53060, AT1G53070, AT1G53100, AT1G53180, AT1G53350, AT1G53400, AT1G53410, AT1G53430, AT1G53530, AT1G53550, AT1G53600, AT1G53610, AT1G53620, AT1G53633, AT1G53645, AT1G53690, AT1G53935, AT1G53950, AT1G53970, AT1G53980, AT1G54010, AT1G54050, AT1G54070,
AT1G54200, AT1G54215, AT1G54240, AT1G54420, AT1G54440, AT1G54500, AT1G54530, AT1G54790, AT1G54820, AT1G54860, AT1G54870, AT1G54920, AT1G55040, AT1G55045, AT1G55090, AT1G55100, AT1G55200, AT1G55260, AT1G55290, AT1G55365, AT1G55410, AT1G55450, AT1G55546, AT1G55550, AT1G55590,
AT1G55615, AT1G55700, AT1G55750, AT1G55760, AT1G55770, AT1G55928, AT1G55930, AT1G56020, AT1G56120, AT1G56130, AT1G56140, AT1G56150, AT1G56210, AT1G56230, AT1G56270, AT1G56290, AT1G56300, AT1G56400, AT1G56423, AT1G56480, AT1G56490, AT1G56540, AT1G56630, AT1G56640, AT1G56670,
AT1G56690, AT1G56700, AT1G56720, AT1G57590, AT1G57620, AT1G57660, AT1G57670, AT1G57760, AT1G57830, AT1G57835, AT1G58007, AT1G58037, AT1G58040, AT1G58050, AT1G58055, AT1G58060, AT1G58235, AT1G58242, AT1G58245, AT1G58248, AT1G58265, AT1G58280, AT1G58420, AT1G58460, AT1G58643,
AT1G59453, AT1G59550, AT1G59660, AT1G59710, AT1G59790, AT1G59910, AT1G59970, AT1G60010, AT1G60070, AT1G60130, AT1G60150, AT1G60400, AT1G60480, AT1G60590, AT1G60610, AT1G60630, AT1G60670, AT1G60760, AT1G61080, AT1G61105, AT1G61255, AT1G61260, AT1G61270, AT1G61353, AT1G61420,
AT1G61460, AT1G61590, AT1G61610, AT1G61740, AT1G61750, AT1G61790, AT1G61795, AT1G61840, AT1G61850, AT1G61890, AT1G61900, AT1G61920, AT1G61960, AT1G62120, AT1G62130, AT1G62190, AT1G62270, AT1G62290, AT1G62301, AT1G62305, AT1G62310, AT1G62330, AT1G62333, AT1G62350, AT1G62370,
AT1G62420, AT1G62450, AT1G62480, AT1G62680, AT1G62780, AT1G62850, AT1G62870, AT1G62880, AT1G62914, AT1G62975, AT1G63040, AT1G63070, AT1G63080, AT1G63100, AT1G63110, AT1G63230, AT1G63300, AT1G63340, AT1G63420, AT1G63490, AT1G63560, AT1G63570, AT1G63630, AT1G63720, AT1G63730,
AT1G63810, AT1G63860, AT1G64010, AT1G64020, AT1G64050, AT1G64065, AT1G64140, AT1G64142, AT1G64210, AT1G64250, AT1G64255, AT1G64260, AT1G64290, AT1G64295, AT1G64405, AT1G64470, AT1G64583, AT1G64590, AT1G64600, AT1G64610, AT1G64628, AT1G64710, AT1G64870, AT1G65000, AT1G65010,
AT1G65050, AT1G65070, AT1G65090, AT1G65110, AT1G65130, AT1G65180, AT1G65200, AT1G65220, AT1G65352, AT1G65481, AT1G65486, AT1G65560, AT1G65570, AT1G65642, AT1G65690, AT1G65710, AT1G65830, AT1G65870, AT1G65907, AT1G65920, AT1G65940, AT1G66000, AT1G66090, AT1G66100, AT1G66110,
AT1G66130, AT1G66180, AT1G66210, AT1G66220, AT1G66250, AT1G66260, AT1G66290, AT1G66310, AT1G66345, AT1G66420, AT1G66450, AT1G66460, AT1G66475, AT1G66480, AT1G66660, AT1G66690, AT1G66800, AT1G66820, AT1G66890, AT1G66910, AT1G66930, AT1G66940, AT1G67035, AT1G67050, AT1G67060,
AT1G67105, AT1G67120, AT1G67270, AT1G67328, AT1G67340, AT1G67390, AT1G67400, AT1G67420, AT1G67430, AT1G67510, AT1G67530, AT1G67570, AT1G67590, AT1G67600, AT1G67626, AT1G67635, AT1G67640, AT1G67670, AT1G67700, AT1G67760, AT1G67855, AT1G67920, AT1G68080, AT1G68110, AT1G68200,
AT1G68250, AT1G68260, AT1G68340, AT1G68380, AT1G68400, AT1G68420, AT1G68490, AT1G68500, AT1G68526, AT1G68568, AT1G68570, AT1G68660, AT1G68780, AT1G68872, AT1G68930, AT1G68935, AT1G68940, AT1G68945, AT1G68960, AT1G69030, AT1G69090, AT1G69130, AT1G69140, AT1G69150, AT1G69170,
AT1G69250, AT1G69350, AT1G69485, AT1G69526, AT1G69572, AT1G69610, AT1G69760, AT1G69840, AT1G69860, AT1G69890, AT1G69910, AT1G69980, AT1G69990, AT1G70000, AT1G70020, AT1G70100, AT1G70130, AT1G70209, AT1G70220, AT1G70340, AT1G70380, AT1G70500, AT1G70518, AT1G70570, AT1G70581,
AT1G70640, AT1G70740, AT1G70750, AT1G70820, AT1G70900, AT1G70949, AT1G70985, AT1G71000, AT1G71070, AT1G71180, AT1G71430, AT1G71680, AT1G71690, AT1G71700, AT1G71828, AT1G71866, AT1G71870, AT1G71900, AT1G72010, AT1G72141, AT1G72175, AT1G72210, AT1G72250, AT1G72270, AT1G72410,
AT1G72416, AT1G72420, AT1G72460, AT1G72480, AT1G72530, AT1G72540, AT1G72620, AT1G72700, AT1G72780, AT1G72820, AT1G73090, AT1G73320, AT1G73325, AT1G73340, AT1G73350, AT1G73390, AT1G73470, AT1G73490, AT1G73510, AT1G73600, AT1G73602, AT1G73620, AT1G73655, AT1G73750, AT1G73770,
AT1G73860, AT1G73970, AT1G73980, AT1G74060, AT1G74120, AT1G74240, AT1G74370, AT1G74457, AT1G74458, AT1G74460, AT1G74470, AT1G74510, AT1G74620, AT1G74630, AT1G74640, AT1G74680, AT1G74730, AT1G74840, AT1G74940, AT1G75000, AT1G75050, AT1G75090, AT1G75210, AT1G75360, AT1G75388,
AT1G75400, AT1G75510, AT1G75580, AT1G75590, AT1G75600, AT1G75610, AT1G75640, AT1G75670, AT1G75730, AT1G75770, AT1G75870, AT1G75880, AT1G75891, AT1G76000, AT1G76010, AT1G76170, AT1G76220, AT1G76230, AT1G76240, AT1G76250, AT1G76400, AT1G76405, AT1G76440, AT1G76590, AT1G76600,
AT1G76620, AT1G76630, AT1G76670, AT1G76720, AT1G76728, AT1G76740, AT1G76770, AT1G76780, AT1G76800, AT1G76878, AT1G76880, AT1G76910, AT1G76980, AT1G77060, AT1G77150, AT1G77190, AT1G77200, AT1G77250, AT1G77280, AT1G77330, AT1G77405, AT1G77420, AT1G77500, AT1G77650, AT1G77660,
AT1G77746, AT1G77780, AT1G77855, AT1G77885, AT1G77890, AT1G77960, AT1G78010, AT1G78020, AT1G78030, AT1G78110, AT1G78170, AT1G78250, AT1G78310, AT1G78420, AT1G78450, AT1G78476, AT1G78500, AT1G78520, AT1G78550, AT1G78640, AT1G78720, AT1G78760, AT1G78780, AT1G78865, AT1G78890,
AT1G78922, AT1G78930, AT1G78990, AT1G79010, AT1G79100, AT1G79120, AT1G79130, AT1G79160, AT1G79170, AT1G79190, AT1G79245, AT1G79470, AT1G79570, AT1G79710, AT1G79720, AT1G80200, AT1G80230, AT1G80280, AT1G80290, AT1G80380, AT1G80400, AT1G80440, AT1G80520, AT1G80530, AT1G80630,
AT1G80780, AT1G80970, AT2G01023, AT2G01210, AT2G01240, AT2G01250, AT2G01275, AT2G01330, AT2G01480, AT2G01540, AT2G01610, AT2G01680, AT2G01710, AT2G01720, AT2G01755, AT2G01800, AT2G01820, AT2G01900, AT2G01913, AT2G01920, AT2G01973, AT2G02023, AT2G02061, AT2G02170, AT2G02190,
AT2G02400, AT2G02430, AT2G02440, AT2G02498, AT2G02515, AT2G02610, AT2G02630, AT2G02670, AT2G02690, AT2G02700, AT2G02720, AT2G02730, AT2G02750, AT2G02780, AT2G02830, AT2G02870, AT2G02880, AT2G03040, AT2G03110, AT2G03130, AT2G03240, AT2G03250, AT2G03260, AT2G03291, AT2G03300,
AT2G03430, AT2G03500, AT2G03550, AT2G03565, AT2G03610, AT2G03750, AT2G03821, AT2G03860, AT2G03955, AT2G03958, AT2G03960, AT2G03980, AT2G04046, AT2G04047, AT2G04080, AT2G04090, AT2G04100, AT2G04170, AT2G04190, AT2G04220, AT2G04300, AT2G04420, AT2G04490, AT2G04495, AT2G04520,
AT2G04570, AT2G04620, AT2G04622, AT2G04680, AT2G04700, AT2G04710, AT2G04800, AT2G04840, AT2G04930, AT2G05050, AT2G05082, AT2G05110, AT2G05160, AT2G05220, AT2G05360, AT2G05500, AT2G05700, AT2G05790, AT2G05801, AT2G05812, AT2G05830, AT2G05910, AT2G05920, AT2G05960, AT2G06230,
AT2G06380, AT2G06822, AT2G06830, AT2G06920, AT2G06985, AT2G07160, AT2G07260, AT2G07310, AT2G07530, AT2G07550, AT2G07580, AT2G07789, AT2G07811, AT2G08986, AT2G09800, AT2G10000, AT2G10020, AT2G10256, AT2G10520, AT2G10950, AT2G10970, AT2G10990, AT2G11010, AT2G11030, AT2G11135,
AT2G11140, AT2G11150, AT2G11190, AT2G11220, AT2G11235, AT2G11240, AT2G11400, AT2G11440, AT2G11462, AT2G11522, AT2G11600, AT2G11820, AT2G12160, AT2G12400, AT2G12408, AT2G12461, AT2G12462, AT2G12770, AT2G12890, AT2G12930, AT2G12970, AT2G13115, AT2G13128, AT2G13130, AT2G13142,
AT2G13150, AT2G13420, AT2G13840, AT2G13960, AT2G13990, AT2G14045, AT2G14080, AT2G14110, AT2G14115, AT2G14160, AT2G14206, AT2G14245, AT2G14247, AT2G14255, AT2G14280, AT2G14378, AT2G14460, AT2G14500, AT2G14520, AT2G14600, AT2G14605, AT2G14710, AT2G14760, AT2G14793, AT2G14846,
AT2G14860, AT2G14870, AT2G14878, AT2G14910, AT2G14950, AT2G14980, AT2G15025, AT2G15100, AT2G15128, AT2G15160, AT2G15240, AT2G15260, AT2G15270, AT2G15345, AT2G15410, AT2G15630, AT2G15695, AT2G15730, AT2G15750, AT2G15900, AT2G16005, AT2G16110, AT2G16190, AT2G16230, AT2G16290,
AT2G16365, AT2G16367, AT2G16405, AT2G16730, AT2G16750, AT2G16760, AT2G16870, AT2G16880, AT2G16900, AT2G16940, AT2G16955, AT2G16990, AT2G17000, AT2G17020, AT2G17033, AT2G17036, AT2G17110, AT2G17210, AT2G17500, AT2G17525, AT2G17540, AT2G17556, AT2G17630, AT2G17710, AT2G17760,
AT2G17810, AT2G17845, AT2G17860, AT2G17880, AT2G17930, AT2G17960, AT2G17970, AT2G17990, AT2G18162, AT2G18193, AT2G18196, AT2G18220, AT2G18310, AT2G18340, AT2G18465, AT2G18480, AT2G18490, AT2G18590, AT2G18600, AT2G18690, AT2G18720, AT2G18820, AT2G18850, AT2G18860, AT2G18876,
AT2G18900, AT2G18940, AT2G18969, AT2G19060, AT2G19130, AT2G19140, AT2G19150, AT2G19160, AT2G19200, AT2G19210, AT2G19220, AT2G19230, AT2G19390, AT2G19400, AT2G19410, AT2G19460, AT2G19650, AT2G19780, AT2G19802, AT2G19870, AT2G20030, AT2G20060, AT2G20080, AT2G20100, AT2G20110,
AT2G20170, AT2G20330, AT2G20350, AT2G20380, AT2G20420, AT2G20560, AT2G20562, AT2G20720, AT2G21237, AT2G21430, AT2G21440, AT2G21480, AT2G21500, AT2G21560, AT2G21727, AT2G21960, AT2G21990, AT2G22080, AT2G22160, AT2G22200, AT2G22320, AT2G22380, AT2G22482, AT2G22520, AT2G22590,
AT2G22600, AT2G22610, AT2G22660, AT2G22750, AT2G22805, AT2G22807, AT2G22900, AT2G22905, AT2G22941, AT2G22960, AT2G23060, AT2G23110, AT2G23148, AT2G23160, AT2G23171, AT2G23200, AT2G23230, AT2G23270, AT2G23300, AT2G23400, AT2G23450, AT2G23540, AT2G23673, AT2G23680, AT2G23690,
AT2G23755, AT2G23870, AT2G24110, AT2G24130, AT2G24140, AT2G24240, AT2G24250, AT2G24255, AT2G24280, AT2G24310, AT2G24330, AT2G24470, AT2G24545, AT2G24560, AT2G24615, AT2G24620, AT2G24660, AT2G24681, AT2G24692, AT2G24696, AT2G24750, AT2G24800, AT2G24810, AT2G24830, AT2G24930,
AT2G24960, AT2G25010, AT2G25130, AT2G25150, AT2G25185, AT2G25220, AT2G25250, AT2G25270, AT2G25280, AT2G25312, AT2G25330, AT2G25350, AT2G25420, AT2G25430, AT2G25480, AT2G25482, AT2G25565, AT2G25590, AT2G25605, AT2G25697, AT2G25720, AT2G25740, AT2G25760, AT2G25770, AT2G25780,
AT2G25910, AT2G25964, AT2G26050, AT2G26120, AT2G26130, AT2G26380, AT2G26450, AT2G26680, AT2G26692, AT2G26720, AT2G26790, AT2G26800, AT2G26865, AT2G27080, AT2G27140, AT2G27180, AT2G27200, AT2G27228, AT2G27229, AT2G27260, AT2G27290, AT2G27360, AT2G27402, AT2G27500, AT2G27580,
AT2G27630, AT2G27680, AT2G27900, AT2G28060, AT2G28085, AT2G28090, AT2G28130, AT2G28200, AT2G28220, AT2G28240, AT2G28270, AT2G28310, AT2G28320, AT2G28330, AT2G28390, AT2G28426, AT2G28440, AT2G28450, AT2G28490, AT2G28540, AT2G28570, AT2G28580, AT2G28600, AT2G28605, AT2G28620,
AT2G28625, AT2G28690, AT2G28710, AT2G28725, AT2G28730, AT2G28755, AT2G28780, AT2G28870, AT2G28920, AT2G28940, AT2G29030, AT2G29040, AT2G29340, AT2G29430, AT2G29590, AT2G29600, AT2G29610, AT2G29660, AT2G29670, AT2G29770, AT2G29820, AT2G29970, AT2G30020, AT2G30032, AT2G30060,
AT2G30100, AT2G30150, AT2G30160, AT2G30230, AT2G30300, AT2G30310, AT2G30320, AT2G30362, AT2G30430, AT2G30460, AT2G30505, AT2G30530, AT2G30550, AT2G30615, AT2G30620, AT2G30660, AT2G30670, AT2G30680, AT2G30830, AT2G30930, AT2G30940, AT2G31018, AT2G31080, AT2G31110, AT2G31130,
AT2G31210, AT2G31240, AT2G31271, AT2G31370, AT2G31390, AT2G31432, AT2G31460, AT2G31590, AT2G31700, AT2G31730, AT2G31751, AT2G31790, AT2G31810, AT2G31820, AT2G31850, AT2G31930, AT2G31981, AT2G31990, AT2G32000, AT2G32020, AT2G32170, AT2G32295, AT2G32350, AT2G32360, AT2G32415,
AT2G32430, AT2G32520, AT2G32750, AT2G32760, AT2G32785, AT2G32790, AT2G32840, AT2G32870, AT2G32880, AT2G32910, AT2G32970, AT2G33010, AT2G33051, AT2G33090, AT2G33140, AT2G33160, AT2G33170, AT2G33190, AT2G33250, AT2G33255, AT2G33280, AT2G33300, AT2G33350, AT2G33370, AT2G33390,
AT2G33520, AT2G33550, AT2G33585, AT2G33640, AT2G33650, AT2G33680, AT2G33705, AT2G33760, AT2G33830, AT2G33850, AT2G34010, AT2G34190, AT2G34340, AT2G34350, AT2G34355, AT2G34370, AT2G34510, AT2G34590, AT2G34655, AT2G34740, AT2G34810, AT2G34985, AT2G35130, AT2G35140, AT2G35200,
AT2G35290, AT2G35330, AT2G35345, AT2G35420, AT2G35470, AT2G35615, AT2G35744, AT2G35840, AT2G35850, AT2G35920, AT2G35945, AT2G36040, AT2G36145, AT2G36290, AT2G36320, AT2G36370, AT2G36470, AT2G36500, AT2G36550, AT2G36560, AT2G36570, AT2G36680, AT2G36720, AT2G36835, AT2G36860,
AT2G36920, AT2G36980, AT2G37020, AT2G37070, AT2G37130, AT2G37150, AT2G37160, AT2G37195, AT2G37220, AT2G37470, AT2G37478, AT2G37480, AT2G37555, AT2G37585, AT2G37600, AT2G37650, AT2G37660, AT2G37690, AT2G37700, AT2G37800, AT2G37810, AT2G37870, AT2G37900, AT2G37930, AT2G37950,
AT2G37980, AT2G37990, AT2G38100, AT2G38255, AT2G38330, AT2G38390, AT2G38480, AT2G38500, AT2G38740, AT2G38780, AT2G38830, AT2G38890, AT2G39240, AT2G39280, AT2G39360, AT2G39400, AT2G39410, AT2G39430, AT2G39445, AT2G39620, AT2G39630, AT2G39650, AT2G39670, AT2G39790, AT2G39865,
AT2G39870, AT2G39975, AT2G39980, AT2G40004, AT2G40010, AT2G40081, AT2G40095, AT2G40110, AT2G40116, AT2G40120, AT2G40130, AT2G40200, AT2G40230, AT2G40350, AT2G40430, AT2G40450, AT2G40480, AT2G40520, AT2G40560, AT2G40620, AT2G40660, AT2G40720, AT2G40745, AT2G40820, AT2G40920,
AT2G41178, AT2G41190, AT2G41233, AT2G41330, AT2G41380, AT2G41410, AT2G41475, AT2G41550, AT2G41600, AT2G41640, AT2G41670, AT2G41810, AT2G41830, AT2G41835, AT2G41870, AT2G41890, AT2G42020, AT2G42050, AT2G42060, AT2G42140, AT2G42290, AT2G42300, AT2G42310, AT2G42320, AT2G42390,
AT2G42420, AT2G42425, AT2G42460, AT2G42550, AT2G42730, AT2G42750, AT2G42835, AT2G42900, AT2G42990, AT2G43030, AT2G43090, AT2G43110, AT2G43140, AT2G43210, AT2G43220, AT2G43235, AT2G43250, AT2G43260, AT2G43261, AT2G43340, AT2G43600, AT2G43620, AT2G43720, AT2G43745, AT2G43865,
AT2G43880, AT2G43890, AT2G43990, AT2G44130, AT2G44230, AT2G44240, AT2G44250, AT2G44304, AT2G44430, AT2G44530, AT2G44578, AT2G44600, AT2G44630, AT2G44660, AT2G44700, AT2G44710, AT2G44730, AT2G44760, AT2G44798, AT2G44820, AT2G44920, AT2G44925, AT2G44930, AT2G45040, AT2G45135,
AT2G45340, AT2G45403, AT2G45412, AT2G45434, AT2G45460, AT2G45600, AT2G45610, AT2G45670, AT2G45695, AT2G45730, AT2G45780, AT2G45840, AT2G45860, AT2G45870, AT2G46000, AT2G46120, AT2G46140, AT2G46375, AT2G46380, AT2G46550, AT2G46560, AT2G46600, AT2G46670, AT2G46690, AT2G46787,
AT2G46915, AT2G47115, AT2G47380, AT2G47500, AT2G47550, AT2G47640, AT2G47670, AT2G47720, AT2G47740, AT2G47780, AT2G47830, AT2G47970, AT2G48060, AT2G48090, AT2G48130, AT3G01060, AT3G01085, AT3G01230, AT3G01270, AT3G01311, AT3G01345, AT3G01360, AT3G01410, AT3G01430, AT3G01490,
AT3G01513, AT3G01710, AT3G01760, AT3G01961, AT3G02030, AT3G02120, AT3G02125, AT3G02160, AT3G02200, AT3G02250, AT3G02280, AT3G02430, AT3G02510, AT3G02610, AT3G02645, AT3G02650, AT3G02670, AT3G02740, AT3G02750, AT3G02840, AT3G02860, AT3G02890, AT3G02900, AT3G03030, AT3G03060,
AT3G03080, AT3G03130, AT3G03240, AT3G03305, AT3G03320, AT3G03341, AT3G03350, AT3G03430, AT3G03440, AT3G03570, AT3G03580, AT3G03610, AT3G03620, AT3G03670, AT3G03776, AT3G03790, AT3G03880, AT3G03890, AT3G03920, AT3G03930, AT3G04000, AT3G04020, AT3G04140, AT3G04220, AT3G04300,
AT3G04360, AT3G04440, AT3G04490, AT3G04550, AT3G04640, AT3G04750, AT3G04903, AT3G04960, AT3G04990, AT3G05100, AT3G05152, AT3G05155, AT3G05165, AT3G05170, AT3G05180, AT3G05220, AT3G05230, AT3G05250, AT3G05260, AT3G05390, AT3G05400, AT3G05410, AT3G05550, AT3G05570, AT3G05610,
AT3G05620, AT3G05675, AT3G05685, AT3G05770, AT3G05936, AT3G05990, AT3G06070, AT3G06130, AT3G06160, AT3G06170, AT3G06180, AT3G06335, AT3G06410, AT3G06530, AT3G06545, AT3G06590, AT3G06640, AT3G06665, AT3G06680, AT3G06770, AT3G06778, AT3G06980, AT3G07010, AT3G07070, AT3G07150,
AT3G07230, AT3G07250, AT3G07270, AT3G07300, AT3G07320, AT3G07340, AT3G07400, AT3G07440, AT3G07500, AT3G07570, AT3G07580, AT3G07620, AT3G07760, AT3G07950, AT3G08030, AT3G08490, AT3G08620, AT3G08890, AT3G08930, AT3G08980, AT3G09060, AT3G09080, AT3G09085, AT3G09100, AT3G09200
